NONHSAG004063
Homo sapiens, miEAA, NPInter precursor

microRNAs (10):
hsa-mir-6766, hsa-mir-181c, hsa-mir-421, hsa-mir-320a, hsa-mir-411, hsa-mir-222, hsa-mir-194-2, hsa-mir-24-1, hsa-mir-32, hsa-mir-181d
